Organism: Caenorhabditis elegans
Source: Gene Ontology annotations
Aspect: biological process
Evidence codes: IBA biological aspect of ancestor

Genes annotated directly: involved in, IBA (5):
mboa-4, mboa-7, mom-1, mboa-6, mboa-3

Further genes annotated to more specific terms (75):
acaa-2 acdh-10 acdh-5 acdh-6 acdh-7 acdh-8 acds-10 acox-1.1 acox-1.2 acox-1.3 acox-1.4 acox-1.5 acox-1.6 acox-3 B0272.3 B0272.4 bpnt-1 bus-6 C32E8.9 cpt-1 cpt-2 decr-1.1 decr-1.2 decr-1.3 dgk-1
dhs-28 ech-1.1 ech-1.2 ech-4 ech-5 ech-6 ech-7 ech-8 ech-9 etfa-1 etfb-1 F42G2.7 F54C8.1 F54D5.7 F58A6.1 figo-1 gpap-1 hacd-1 hacl-1 hadb-1 inpp-1 inpp-5K ipp-5 maoc-1 mtm-1
mtm-3 mtm-6 mtm-9 ocrl-1 paqr-1 phyh-1 pipp-4P plpp-1.1 plpp-1.2 plpp-1.3 plpr-1 pmp-1 pmp-2 pmp-3 pmp-4 pmp-5 sac-2 sacm-1L sphk-1 T13C5.6 T26C12.1 ttx-7 unc-26 Y25C1A.13 ZK550.6

GO term: lipid modification
The covalent alteration of one or more fatty acids in a lipid, resulting in a change in the properties of the lipid.
Identifier: GO:0030258
Parent terms: is a lipid metabolic process
Child terms with annotated genes: lipid oxidation (51); lipid phosphorylation (2); phospholipid dephosphorylation (22)
